GO term: Tor2-Mei2-Ste11 complex
Species: Nakaseomyces glabratus CBS 138
Database: Gene Ontology annotations
Description: A protein complex that contains the transcription factor Ste11 and the RNA binding protein Mei2; involved in regulation of conjugation in fission yeast.
Identifier: GO:0034064
Parent terms: is a nuclear protein-containing complex
Aspect: cellular component
Evidence codes: IEA electronic annotation

Genes annotated directly (1):
- CAGL0F00495g: part of, IEA
